Organism: Homo sapiens
Source: Enrichr library lncHUB lncRNA Co-Expression
Set type: genes whose expression correlates most with the named gene across public RNA-seq samples
Resource: https://amp.pharm.mssm.edu/lnchub/

Genes (100):
SH3BGRL3, NTSR1, CTHRC1, ANXA2, GPN1, LAMC2, PLIN3, CCL13, GLRX3, INHBA, SNAI2, HMGA1, PLAUR, IRAK1, TICAM2, PLEK2, PKM, DNTTIP1, IKBIP, TNFRSF10A, SPHK1, FTSJ1, TM4SF19-DYNLT2B, CKLF-CMTM1, BMAL2,
RAN, KCTD5, LIMK1, DPY19L1, CLIC1, HMMR, FGF5, STK17A, TUBA1C, ADAM19, ADAM8, CEP55, PLAU, RPS6KA4, DPP9, ACOT9, LAMB3, TUBA4A, NT5E, EFNB2, SLC25A43, TM4SF19, SLC35E4, HTR7, MRGBP,
EREG, ADORA2B, PHLDA2, CDCP1, DCBLD2, CKLF, ANLN, S100A10, PXN, SLC20A1, P4HA2, SACK1A, IL31RA, FSCN1, TPD52L2, SRPX2, AIM2, EIF2S1, CDA, FOSL1, RIN1, RALA, CD109, GJB3, SMCO2,
SEMA3A, ARPC1A, PLP2, CD58, CKAP2L, SLC16A3, TGFBI, DCBLD1, C10orf55, CCDC71L, SNX32, MSANTD3, NUP37, OR4C6, RNF149, S100A16, ARPC1B, EIF5AL1, PANX1, UCHL3, CSF2, LGALS1, LIF, ERO1A, NIP7

Gene set: LINC00460
